Organism: Rattus norvegicus
Source: Gene Ontology annotations
Aspect: molecular function
Evidence codes: ISO sequence orthology

Genes annotated directly (1):
- Mapda: enables, ISO

GO term: N6-methyl-AMP deaminase activity
Catalysis of the reaction: H+ + H2O + N6-methyl-AMP = IMP + methylamine. Can also use N6-methyl-dAMP as a substrate.
Identifier: GO:0062154
Synonyms: MAPDA; N6-mAMP deaminase activity; N6-methyl-AMP/dAMP aminohydrolase
Parent terms: is a deaminase activity
